Organism: Homo sapiens
Source: ChIP-Atlas target genes
Method: ChIP-seq peaks within 1 kb of the transcription start site, averaged over public experiments; at most 1,000 genes are listed

Genes ranked by mean peak score (62):
- WDR74 (WD repeat domain 74)
- DNAJB4 (DnaJ heat shock protein family (Hsp40) member B4)
- SIRT4 (sirtuin 4)
- DDAH2 (DDAH family member 2, ADMA-independent)
- POLDIP3 (DNA polymerase delta interacting protein 3)
- OPLAH (5-oxoprolinase, ATP-hydrolysing)
- GAGE2C (G antigen 2C)
- GAGE2B (G antigen 2B)
- GAGE2A (G antigen 2A)
- C12orf57 (chromosome 12 open reading frame 57)
- NUP214 (nucleoporin 214)
- CUL7 (cullin 7)
- NDFIP1 (Nedd4 family interacting protein 1)
- LZTR1 (leucine zipper like post translational regulator 1)
- SCAMP3 (secretory carrier membrane protein 3)
- SLC35A2 (solute carrier family 35 member A2)
- POLR2J3 (RNA polymerase II subunit J3)
- MRPL40 (mitochondrial ribosomal protein L40)
- HIRA (histone cell cycle regulator)
- TMEM70 (transmembrane protein 70)
- USP17L5 (ubiquitin specific peptidase 17 like family member 5)
- USP17L30 (ubiquitin specific peptidase 17 like family member 30)
- USP17L29 (ubiquitin specific peptidase 17 like family member 29)
- USP17L28 (ubiquitin specific peptidase 17 like family member 28)
- USP17L27 (ubiquitin specific peptidase 17 like family member 27)
- USP17L26 (ubiquitin specific peptidase 17 like family member 26)
- USP17L25 (ubiquitin specific peptidase 17 like family member 25)
- USP17L24 (ubiquitin specific peptidase 17 like family member 24)
- SCRIB (scribble planar cell polarity protein)
- ING2 (inhibitor of growth family member 2)
- EXOSC6 (exosome component 6)
- ADARB1 (adenosine deaminase RNA specific B1)
- POMZP3 (POM121 and ZP3 fusion)
- H4C12 (H4 clustered histone 12)
- THAP7 (THAP domain containing 7)
- UFD1 (ubiquitin recognition factor in ER associated degradation 1)
- CDC45 (cell division cycle 45)
- SUMF2 (sulfatase modifying factor 2)
- C22orf39 (chromosome 22 open reading frame 39)
- CSKMT (citrate synthase lysine methyltransferase)
- C11orf98 (chromosome 11 open reading frame 98)
- HNRNPH1 (heterogeneous nuclear ribonucleoprotein H1)
- BAG6 (BAG cochaperone 6)
- IFRD2 (interferon related developmental regulator 2)
- MARCHF7 (membrane associated ring-CH-type finger 7)
- B3GALT4 (beta-1,3-galactosyltransferase 4)
- KLHL12 (kelch like family member 12)
- RBM34 (RNA binding motif protein 34)
- SNAP29 (synaptosome associated protein 29)
- PI4KA (phosphatidylinositol 4-kinase alpha)
- PRKRIP1 (PRKR interacting protein 1)
- HIC2 (HIC ZBTB transcriptional repressor 2)
- SDF2L1 (stromal cell derived factor 2 like 1)
- PRAME (PRAME nuclear receptor transcriptional regulator)
- HEXIM1 (HEXIM P-TEFb complex subunit 1)
- C5orf24 (chromosome 5 open reading frame 24)
- KDM4A (lysine demethylase 4A)
- SDCCAG8 (SHH signaling and ciliogenesis regulator SDCCAG8)
- CEP170 (centrosomal protein 170)
- H2AX (H2A.X variant histone)
- POP7 (POP7 ribonuclease P/MRP subunit)
- EHMT1 (euchromatic histone lysine methyltransferase 1)

Factor: ZNF780A (zinc finger protein 780A)
